Organism: Homo sapiens
Source: DrugCentral

Targets (19):
- FKBP1A (FKBP prolyl isomerase 1A): pIC50 7.796; enzyme
- PPID (peptidylprolyl isomerase D): pKi 8.15; enzyme
- FPR1 (formyl peptide receptor 1): antagonist; pEC50 6.3; gpcr
- FKBP4 (FKBP prolyl isomerase 4): pIC50 7.8; enzyme
- PPIA (peptidylprolyl isomerase A): modulator; mechanism of action; pIC50 8.046; enzyme
- ABCC2 (ATP binding cassette subfamily C member 2): pIC50 4.87; transporter
- SLCO1B1 (solute carrier organic anion transporter family member 1B1): inhibitor; pKi 7.29; transporter
- SLCO1B3 (solute carrier organic anion transporter family member 1B3): inhibitor; pIC50 6.1; transporter
- FKBP1B (FKBP prolyl isomerase 1B): pKi 8.22; enzyme
- PPP3CA (protein phosphatase 3 catalytic subunit alpha): pKd 8.4; enzyme
- DHODH (dihydroorotate dehydrogenase (quinone)): pIC50 6.699; enzyme
- PPIB (peptidylprolyl isomerase B): pKd 8.01; enzyme
- TACR2 (tachykinin receptor 2): pKi 5.86; gpcr
- CYP3A4 (cytochrome P450 family 3 subfamily A member 4): pKi 5.31; enzyme
- SLC10A1 (solute carrier family 10 member 1): inhibitor; pIC50 6; transporter
- ABCG2 (ATP binding cassette subfamily G member 2 (JR blood group)): pIC50 4.2; transporter
- ABCB11 (ATP binding cassette subfamily B member 11): pIC50 6.3; transporter
- ABCC1 (ATP binding cassette subfamily C member 1 (ABCC1 blood group)): pIC50 5.57; transporter
- ABCB1 (ATP binding cassette subfamily B member 1): pEC50 6.301; transporter

Compound: ciclosporin
